Organism: Homo sapiens
Source: miEAA, NPInter mature

microRNAs (24):
- hsa-miR-1243
- hsa-miR-571
- hsa-miR-509-3p
- hsa-miR-29c-3p
- hsa-miR-623
- hsa-miR-511-5p
- hsa-miR-144-3p
- hsa-miR-135a-3p
- hsa-miR-382-3p
- hsa-miR-22-3p
- hsa-miR-30d-3p
- hsa-miR-2116-3p
- hsa-miR-29b-2-5p
- hsa-miR-1293
- hsa-miR-375-3p
- hsa-miR-587
- hsa-miR-526b-3p
- hsa-miR-501-3p
- hsa-miR-4287
- hsa-miR-30e-3p
- hsa-miR-30a-3p
- hsa-miR-644a
- hsa-miR-29a-3p
- hsa-miR-143-3p

microRNA set: COL8A1
